Organism: Mus musculus
Source: miEAA, GO Annotations indirect mature

microRNAs (1):
- mmu-miR-9-5p

microRNA set: P2Y1 nucleotide receptor binding (GO:0031812)
